Organism: Rattus norvegicus
Source: Gene Ontology annotations
Aspect: biological process
Evidence codes: IEA electronic annotation; ISO sequence orthology

Genes annotated directly (1):
- Ddx49 (DEAD-box helicase 49): involved in, IEA; ISO

GO term: regulation of rRNA stability
Any process that modulates the propensity of rRNA molecules to degradation. Includes processes that both stabilize and destabilize rRNAs.
Identifier: GO:0044357
Synonyms: regulation of ribosomal RNA stability
Parent terms: is a regulation of RNA stability; is a regulation of rRNA catabolic process
